NPRL2 (Homo sapiens): relations recorded in curated interaction databases

NPRL2 interacts with ACTR5 (BioGRID) [PMID 33961781]; ANKS1A (BioGRID) [PMID 33961781]; ANXA7 (IntAct/BioGRID) [PMID 21900206]; APAF1 (BioGRID) [PMID 33961781]; APEX1 (BioGRID) [PMID 28986522]; APPBP2 (IntAct/BioGRID) [PMID 28514442, 33961781]; ARAP3 (BioGRID) [PMID 33961781]; ARL5B (BioGRID) [PMID 33961781]; ATAD3A (BioGRID) [PMID 27684187]; BANP (BioGRID) [PMID 33961781]; BMT2 (IntAct/BioGRID) [PMID 28514442, 33961781]; BRAT1 (BioGRID) [PMID 33961781]; CAP1 (BioGRID) [PMID 27684187]; CDC6 (HPRD) [PMID 12538639]; CDKN1A (IntAct/BioGRID) [PMID 21900206]; CFL1 (BioGRID) [PMID 27684187]; CGN (BioGRID) [PMID 27684187]; CHTF18 (BioGRID) [PMID 33961781]; CHUK (HPRD) [PMID 14743216]; CTNNB1 (BioGRID) [PMID 27684187]; DEPDC5 (IntAct/DIP/BioGRID) [PMID 23723238, 25263562, 25366275, 25936802, 28199306, 28199315 and 2 more]; DHX9 (HPRD) [PMID 10748171]; DNAJA2 (BioGRID) [PMID 27684187]; EMD (HPRD) [PMID 11034899]; FBXO7 (BioGRID) [PMID 33961781].
NPRL2 interacts with FEM1B (BioGRID) [PMID 32941802]; FOXK1 (BioGRID) [PMID 33961781]; FOXK2 (BioGRID) [PMID 33961781]; GLA (BioGRID) [PMID 33961781]; GTF3C3 (BioGRID) [PMID 33961781]; HERC2 (BioGRID) [PMID 25480944]; HNF4A (BIND) [PMID 14988562]; HSP90AA1 (BioGRID) [PMID 22939624]; HSPA8 (BioGRID) [PMID 27684187]; HTT (HPRD) [PMID 16391387]; IQGAP2 (HPRD) [PMID 14743216]; ITFG2 (BioGRID) [PMID 28199306, 33961781]; KICS2 (BioGRID) [PMID 28199306]; KPNB1 (BioGRID) [PMID 27684187]; KPTN (BioGRID) [PMID 28199306]; KRAS (BioGRID) [PMID 27684187]; LAMP1 (IntAct/BioGRID) [PMID 28199306, 28199315]; LBR (HPRD) [PMID 11034899]; LRCH2 (IntAct/BioGRID) [PMID 28514442, 33961781]; MAP3K6 (BioGRID) [PMID 33961781]; MATR3 (BioGRID) [PMID 27684187]; MAX (BIND) [PMID 12808131]; MEX3D (BioGRID) [PMID 33961781]; MIOS (IntAct/BioGRID) [PMID 28199306, 28199315]; MOV10 (BioGRID) [PMID 22658674].
NPRL2 interacts with MTCH2 (BioGRID) [PMID 27684187]; MYC (BIND) [PMID 12808131]; NAB2 (BioGRID) [PMID 33961781]; NCAPD2 (BioGRID) [PMID 33961781]; NHS (BioGRID) [PMID 27684187]; NPRL3 (IntAct/DIP/BioGRID) [PMID 19521502, 23723238, 25366275, 27684187, 28199306, 28199315 and 2 more]; NXF1 (BioGRID) [PMID 22658674]; PCBP1 (BioGRID) [PMID 27684187]; PDXDC1 (BioGRID) [PMID 33961781]; PER1 (BioGRID) [PMID 33961781]; PEX1 (BioGRID) [PMID 33961781]; PEX6 (BioGRID) [PMID 33961781]; PKN2 (BioGRID) [PMID 33961781]; PLEKHG4 (BioGRID) [PMID 33961781]; PPIP5K1 (BioGRID) [PMID 33961781]; PRKACA (HPRD) [PMID 12950172]; PRKAR1A (IntAct/BioGRID) [PMID 17353931]; PRPF40A (HPRD) [PMID 16391387]; RAD17 (BioGRID) [PMID 33961781]; RBM14 (BioGRID) [PMID 33961781]; RELA (HPRD) [PMID 14743216]; RGL3 (BioGRID) [PMID 33961781]; RIN1 (BioGRID) [PMID 33961781]; RIPK1 (BioGRID) [PMID 33961781]; RNF31 (BioGRID) [PMID 33961781].
NPRL2 interacts with RPTOR (BioGRID) [PMID 26582740]; RRAGA (BioGRID) [PMID 25936802, 26582740]; RRAGB (BioGRID) [PMID 26582740]; RRAGC (BioGRID) [PMID 26582740]; RRAGD (BioGRID) [PMID 26582740]; RSPH1 (IntAct) [PMID 35914814]; RUVBL2 (BioGRID) [PMID 27684187]; SEC13 (IntAct) [PMID 28199315]; SEH1L (IntAct/BioGRID) [PMID 23723238, 28199315]; SESN2 (IntAct/BioGRID) [PMID 28199315]; SMG8 (BioGRID) [PMID 33961781]; STIP1 (BioGRID) [PMID 27684187]; STUB1 (BioGRID) [PMID 27684187]; STXBP4 (BioGRID) [PMID 33961781]; SZT2 (IntAct/BioGRID) [PMID 28199306, 28199315]; TAF1 (BIND) [PMID 12808131]; TALDO1 (BioGRID) [PMID 27684187]; TBP (BioGRID) [PMID 33961781]; TMPO (HPRD) [PMID 12950172]; TNIP2 (HPRD) [PMID 14743216]; TNKS1BP1 (BioGRID) [PMID 27684187]; TONSL (BioGRID) [PMID 33961781]; TRIM65 (BioGRID) [PMID 33961781]; TUBB3 (BioGRID) [PMID 27684187]; UBE2M (IntAct/BioGRID) [PMID 17353931, 33905671].
NPRL2 interacts with VCPIP1 (BioGRID) [PMID 33961781]; WDR24 (IntAct/BioGRID) [PMID 23723238, 28199315]; WDR59 (IntAct/BioGRID) [PMID 23723238, 28199306, 28199315]; YTHDF1 (BioGRID) [PMID 33961781]; ZBTB5 (IntAct/BioGRID) [PMID 28514442, 33961781]; ZNF414 (IntAct/BioGRID) [PMID 26186194, 28514442, 33961781].
NPRL2 is in a complex with DEPDC5 (IntAct/CORUM) [PMID 14681455, 23723238]; MIOS (CORUM) [PMID 23723238, 28199315]; NPRL3 (IntAct/CORUM) [PMID 14681455, 23723238, 28199315]; SEC13 (CORUM) [PMID 23723238, 28199315]; SEH1L (CORUM) [PMID 23723238, 28199315]; SZT2 (CORUM) [PMID 28199315]; WDR24 (CORUM) [PMID 23723238, 28199315]; WDR59 (CORUM) [PMID 23723238, 28199315].